Relations of Homo sapiens DCBLD2 in curated interaction databases, through Pathway Commons

DCBLD2 interacts with APOM (BioGRID) [PMID 33961781]; BRICD5 (BioGRID) [PMID 33961781]; C1QTNF7 (BioGRID) [PMID 33961781]; C1orf54 (BioGRID) [PMID 33961781]; CD81 (IntAct) [PMID 32900848]; CLDN4 (BioGRID) [PMID 36237976]; CLEC12B (BioGRID) [PMID 33961781]; CLEC2B (BioGRID) [PMID 33961781]; CRKL (IntAct) [PMID 23770091]; CST11 (BioGRID) [PMID 33961781]; DDX39A (BioGRID) [PMID 32393512]; EGFR (BioGRID) [PMID 25061874]; ELAVL1 (BioGRID) [PMID 19322201]; FYN (IntAct) [PMID 23770091]; GAA (BioGRID) [PMID 33961781]; GDAP1 (IntAct/BioGRID) [PMID 32296183]; GPIHBP1 (BioGRID) [PMID 33961781]; HLA-C (BioGRID) [PMID 33961781]; HLA-DRA (IntAct/BioGRID) [PMID 26186194, 28514442]; ITM2B (IntAct/BioGRID) [PMID 26186194, 28514442, 33961781]; LARP7 (BioGRID) [PMID 29845934]; MALL (IntAct/BioGRID) [PMID 32296183]; MFSD4B (IntAct/BioGRID) [PMID 32296183]; NAAA (IntAct/BioGRID) [PMID 26186194, 28514442, 33961781]; NRAS (BioGRID) [PMID 30639242].
DCBLD2 interacts with PCDHB11 (IntAct/BioGRID) [PMID 28514442, 33961781]; PCDHGB2 (BioGRID) [PMID 33961781]; PDGFRA (BioGRID) [PMID 33961781]; PTPRK (IntAct/BioGRID) [PMID 26186194, 28514442, 33961781]; RAB11A (BioGRID) [PMID 37232246]; RAB25 (BioGRID) [PMID 37232246]; REEP4 (IntAct/BioGRID) [PMID 32296183]; RIGI (BioGRID) [PMID 32513696]; RNF4 (BioGRID) [PMID 29180619]; SCGB2A2 (BioGRID) [PMID 33961781]; SDF2L1 (BioGRID) [PMID 33961781]; SEMA4B (BioGRID) [PMID 17213806]; SFTPC (BioGRID) [PMID 33961781]; SIAE (IntAct/BioGRID) [PMID 26186194, 28514442]; SLC7A14 (IntAct/BioGRID) [PMID 32296183]; SNX33 (IntAct/BioGRID) [PMID 30021884]; TAFA5 (BioGRID) [PMID 33961781]; TCTN2 (IntAct/BioGRID) [PMID 28514442, 33961781]; TGOLN2 (BioGRID) [PMID 35696571]; TIMMDC1 (IntAct/BioGRID) [PMID 32296183]; TMPRSS11B (IntAct/BioGRID) [PMID 28514442, 33961781]; TMPRSS13 (BioGRID) [PMID 33961781]; TRAF6 (BioGRID) [PMID 25061874]; TRIM67 (BioGRID) [PMID 36215168]; TSPAN15 (IntAct) [PMID 26686862].
DCBLD2 interacts with TSPAN2 (IntAct/BioGRID) [PMID 32296183].